mitochondrial genome maintenance: abnormal
Saccharomyces cerevisiae S288C, Saccharomyces Genome Database phenotype annotations

The maintenance of a stable and complete mitochondrial genome.

Child terms with annotated genes: mitochondrial genome maintenance: abnormal (hydrogen peroxide) (2); mitochondrial genome maintenance: abnormal (doxorubicin) (3)

Genes whose perturbation gives this phenotype (149):
- AAG1 (TORC1-signaling effector AAG1): null, homozygous diploid, increased mtDNA copy number relative to wt; similar results in a CEN.PK haploid null mutant PMID:38713053
- ABF2 (DNA-binding protein ABF2): null, classical genetics PMID:17721079; overexpression, classical genetics, SCGE, 2-fold increase in gene dosage results in a moderate increase in mtDNA copy number/nuclear DNA and s PMID:37679564; null, heterozygous diploid, SCGE, decreased gene dosage results in a reduction of mtDNA copy number/nuclear DNA to 69% compared to the PMID:37679564; 5 more
- ACB1 (long-chain fatty acid transporter ACB1): null, large-scale survey, increased frequency of spontaneous mitochondrial genome loss PMID:19300474
- ACO1 (aconitate hydratase ACO1): null, classical genetics, mitochondrial genome is unstable PMID:15692048; null, classical genetics, nucleoids are absent in at least 95% of cells after cytoduction PMID:19751518
- ADA2 (chromatin-binding transcription regulator ADA2): null, classical genetics, increase in mitochondrial DNA copy number with cell size within 10% of that for wt cells PMID:31532710
- AIM10 (putative proline--tRNA ligase AIM10): null, large-scale survey, decreased frequency of spontaneous mitochondrial genome loss PMID:19300474
- AIM11 (Aim11p): null, large-scale survey, increased frequency of spontaneous mitochondrial genome loss PMID:19300474
- AIM14 (putative metalloreductase): null, large-scale survey, increased frequency of spontaneous mitochondrial genome loss PMID:19300474
- AIM17 (Aim17p): null, large-scale survey, decreased frequency of spontaneous mitochondrial genome loss PMID:19300474
- AIM18 (Aim18p): null, large-scale survey, increased frequency of spontaneous mitochondrial genome loss PMID:19300474
- AIM2 (protein AIM2): null, large-scale survey, decreased frequency of spontaneous mitochondrial genome loss PMID:19300474
- AIM20 (Aim20p): null, large-scale survey, increased frequency of spontaneous mitochondrial genome loss PMID:19300474
- AIM21 (Aim21p): null, large-scale survey, increased frequency of spontaneous mitochondrial genome loss PMID:19300474
- AIM22 (putative lipoate--protein ligase): null, large-scale survey, decreased frequency of spontaneous mitochondrial genome loss PMID:19300474
- AIM23 (Aim23p): null, large-scale survey, increased frequency of spontaneous mitochondrial genome loss PMID:19300474
- AIM24 (Aim24p): null, large-scale survey, increased frequency of spontaneous mitochondrial genome loss PMID:19300474
- AIM25 (Aim25p): null, large-scale survey, increased frequency of spontaneous mitochondrial genome loss PMID:19300474
- AIM26 (Aim26p): null, large-scale survey, increased frequency of spontaneous mitochondrial genome loss PMID:19300474
- AIM29 (Aim29p): null, large-scale survey, increased frequency of spontaneous mitochondrial genome loss PMID:19300474
- AIM3 (Aim3p): null, large-scale survey, decreased frequency of spontaneous mitochondrial genome loss PMID:19300474
- AIM32 (Aim32p): null, large-scale survey, increased frequency of spontaneous mitochondrial genome loss PMID:19300474
- AIM33 (cytochrome-b5 reductase): null, large-scale survey, decreased frequency of spontaneous mitochondrial genome loss PMID:19300474
- AIM34 (Aim34p): null, large-scale survey, decreased frequency of spontaneous mitochondrial genome loss PMID:19300474
- AIM36 (Aim36p): null, large-scale survey, increased frequency of spontaneous mitochondrial genome loss PMID:19300474
- AIM39 (Aim39p): null, large-scale survey, decreased frequency of spontaneous mitochondrial genome loss PMID:19300474
- AIM4 (Aim4p): null, large-scale survey, decreased frequency of spontaneous mitochondrial genome loss PMID:19300474; null, classical genetics, increase in mitochondrial DNA copy number with cell size within 10% of that for wt cells PMID:31532710
- AIM41 (Aim41p): null, large-scale survey, decreased frequency of spontaneous mitochondrial genome loss PMID:19300474
- AIM44 (Aim44p): null, large-scale survey, increased frequency of spontaneous mitochondrial genome loss PMID:19300474
- AIM45 (Aim45p): null, large-scale survey, increased frequency of spontaneous mitochondrial genome loss PMID:19300474
- AIM46 (Aim46p): null, large-scale survey, increased frequency of spontaneous mitochondrial genome loss PMID:19300474
- AIM7 (Aim7p): null, large-scale survey, decreased frequency of spontaneous mitochondrial genome loss PMID:19300474
- AIM9 (Aim9p): null, large-scale survey, decreased frequency of spontaneous mitochondrial genome loss PMID:19300474
- ALG7 (UDP-N-acetylglucosamine--dolichyl-phosphate N-acetylglucosaminephosphotransferase): repressible, classical genetics, mitochondrial genome is absent PMID:15794922
- APD1 (Apd1p): null, large-scale survey, increased frequency of spontaneous mitochondrial genome loss PMID:19300474
- APN1 (DNA-(apurinic or apyrimidinic site) lyase APN1): null, classical genetics, nucleoids are absent in at least 95% of cells after cytoduction PMID:19751518
- ARK1 (serine/threonine protein kinase ARK1): null, large-scale survey, increased frequency of spontaneous mitochondrial genome loss PMID:19300474
- ARP4 (Arp4p): conditional, classical genetics, permissive temperature (28°C), increased mitochondrial DNA copy number at early time points (4 hours) relative to wt cells, but at  PMID:36983497
- ATP4 (F1F0 ATP synthase subunit 4): null, classical genetics, nucleoids are absent in at least 95% of cells after cytoduction PMID:19751518
- BLM10 (proteasome activator BLM10): null, homozygous diploid, mutant produces up to tenfold higher frequencies of respiratory-deficient petite colonies than wild- PMID:22908043
- BOL2 (Bol2p): null, large-scale survey, decreased frequency of spontaneous mitochondrial genome loss PMID:19300474
- BOL3 (Bol3p): null, large-scale survey, increased frequency of spontaneous mitochondrial genome loss PMID:19300474
- CAJ1 (Caj1p): null, large-scale survey, decreased frequency of spontaneous mitochondrial genome loss PMID:19300474
- CAP2 (F-actin-capping protein subunit beta): null, large-scale survey, increased frequency of spontaneous mitochondrial genome loss PMID:19300474
- CCM1 (Ccm1p): null, classical genetics PMID:19562342; null, classical genetics, nucleoids are altered in appearance after cytoduction PMID:19751518
- CDC73 (Cdc73p): null, large-scale survey, increased frequency of spontaneous mitochondrial genome loss PMID:19300474
- CHS5 (Chs5p): null, large-scale survey, increased frequency of spontaneous mitochondrial genome loss PMID:19300474
- CIM1 (mitochondrial HMG-box protein CIM1): null, classical genetics, increase in mitochondrial DNA copy number with cell size within 10% of that for wt cells PMID:31532710; null, classical genetics, ~1.6-fold increase in mtDNA copy number in the null mutant when cells are grown on a fermentable car PMID:37850632; overexpression, classical genetics, increase in mtDNA copy number from ~22 to ~9 per cell upon overexpression PMID:37850632; 4 more
- CIT1 (citrate (Si)-synthase CIT1): null, large-scale survey, increased frequency of spontaneous mitochondrial genome loss PMID:19300474
- CLC1 (clathrin light chain CLC1): null, large-scale survey, decreased frequency of spontaneous mitochondrial genome loss PMID:19300474
- COA1 (Coa1p): null, large-scale survey, increased frequency of spontaneous mitochondrial genome loss PMID:19300474
- COX11 (Cox11p): null, large-scale survey, increased frequency of spontaneous mitochondrial genome loss PMID:19300474
- COX14 (Cox14p): null, large-scale survey, increased frequency of spontaneous mitochondrial genome loss PMID:19300474
- COX5A (cytochrome c oxidase subunit Va): null, classical genetics, glycerol medium, mitochondrial genome copy number is elevated 2.5-fold relative to wild type PMID:17721079
- CPR7 (peptidylprolyl isomerase CPR7): null, large-scale survey, decreased frequency of spontaneous mitochondrial genome loss PMID:19300474
- CTK3 (Ctk3p): null, large-scale survey, decreased frequency of spontaneous mitochondrial genome loss PMID:19300474
- CYM1 (pitrilysin family metalloprotease): null, large-scale survey, decreased frequency of spontaneous mitochondrial genome loss PMID:19300474
- DIC1 (Dic1p): null, large-scale survey, increased frequency of spontaneous mitochondrial genome loss PMID:19300474
- DLD2 (D-lactate dehydrogenase): null, large-scale survey, increased frequency of spontaneous mitochondrial genome loss PMID:19300474
- DNM1 (dynamin-related GTPase DNM1): null, classical genetics, synthetic minimal with glycerol (2%), mtDNA increase observed in wt cells during respiration is reduced in the null mutant, and the distri PMID:40595511; repressible, classical genetics, synthetic minimal with glycerol (2%), mtDNA increase observed in wt cells during respiration is abolished in the repressible mutant, and t PMID:40595511
- DOC1 (anaphase promoting complex subunit DOC1): null, classical genetics, nucleoids are absent in at least 95% of cells after cytoduction PMID:19751518
- EGD2 (Egd2p): null, classical genetics, mitochondrial genome loss; loss is progressive; mitochondrial genome is eventually completely lost PMID:9482879
- EHD3 (mitochondrial 37S ribosomal protein mS47 EHD3): null, large-scale survey, increased frequency of spontaneous mitochondrial genome loss PMID:19300474
- EXO5 (Exo5p): null, large-scale survey, increased frequency of spontaneous mitochondrial genome loss PMID:19300474
- FMC1 (Fmc1p): null, large-scale survey, decreased frequency of spontaneous mitochondrial genome loss PMID:19300474
- FYV4 (mitochondrial 37S ribosomal protein mS41 FYV4): null, large-scale survey, decreased frequency of spontaneous mitochondrial genome loss PMID:19300474
- GCN5 (histone acetyltransferase GCN5): null, classical genetics, increase in mitochondrial DNA copy number with cell size within 10% of that for wt cells PMID:31532710
- GEP5 (Gep5p): null, classical genetics, nucleoids are absent in at least 95% of cells after cytoduction PMID:19751518
- GIM3 (tubulin-binding prefolding complex subunit GIM3): null, large-scale survey, increased frequency of spontaneous mitochondrial genome loss PMID:19300474
- GUF1 (GTPase GUF1): null, large-scale survey, decreased frequency of spontaneous mitochondrial genome loss PMID:19300474
- HCM1 (Hcm1p): overexpression, classical genetics, mitochondrial DNA copy number is elevated PMID:33339134
- HER2 (glutamyl-tRNA(Gln) amidotransferase subunit HER2): null, classical genetics, nucleoids are altered in appearance after cytoduction PMID:19751518
- HHO1 (histone H1): null, classical genetics, increased mitochondrial DNA copy number with chronological aging relative to wt cells; at 72 hours t PMID:36983497
- HMI1 (ATP-dependent 3'-5' DNA helicase): null, classical genetics, nucleoids are absent in at least 95% of cells after cytoduction PMID:19751518
- IBA57 (Iba57p): null, large-scale survey, decreased frequency of spontaneous mitochondrial genome loss PMID:19300474
- ILV5 (ketol-acid reductoisomerase): null, classical genetics, increase in the relative concentration of mtDNA PMID:16850347
- IMI1: null, classical genetics PMID:26091838
- INA17 (Ina17p): null, large-scale survey, increased frequency of spontaneous mitochondrial genome loss PMID:19300474
- KNH1 (Knh1p): null, classical genetics, increase in mitochondrial DNA copy number with cell size within 10% of that for wt cells PMID:31532710
- LSC1 (succinate--CoA ligase (GDP-forming) subunit alpha): null, large-scale survey, increased frequency of spontaneous mitochondrial genome loss PMID:19300474
- MAM33 (Mam33p): null, large-scale survey, increased frequency of spontaneous mitochondrial genome loss PMID:19300474; null, classical genetics, marked ~1.5-fold increase in mitochondrial DNA copy number in the null mutant PMID:41533588
- MCX1 (Mcx1p): null, large-scale survey, increased frequency of spontaneous mitochondrial genome loss PMID:19300474
- MDM20 (Mdm20p): null, classical genetics, increase in mitochondrial DNA copy number with cell size within 10% of that for wt cells PMID:31532710
- MGM1 (dynamin-related GTPase MGM1): null, classical genetics, nucleoids are absent in at least 95% of cells after cytoduction PMID:19751518; reduction of function, classical genetics, weak decrease in the percentage of cells containing mtDNA PMID:32041880; reduction of function, classical genetics, severe decrease in the percentage of cells containing mtDNA PMID:32041880; 1 more
- MGM101 (Mgm101p): conditional, classical genetics, permissive temperature (30°C), decreased recombination of mitochondrial DNA PMID:22027892
- MIC12 (Mic12p): null, large-scale survey, decreased frequency of spontaneous mitochondrial genome loss PMID:19300474
- MIC19 (Mic19p): null, large-scale survey, decreased frequency of spontaneous mitochondrial genome loss PMID:19300474
- MIC27 (Mic27p): null, large-scale survey, decreased frequency of spontaneous mitochondrial genome loss PMID:19300474
- MIC60 (Mic60p): null, large-scale survey, decreased frequency of spontaneous mitochondrial genome loss PMID:19300474; null, classical genetics, decreased number of mitochondrial nucleoids, although mtDNA concentration is not reduced PMID:37679564
- MIP1 (DNA-directed DNA polymerase gamma MIP1): dominant negative, heterozygous diploid, amount of mtDNA is decreased relative to wild-type PMID:16368709; null, classical genetics, nucleoids are absent in at least 95% of cells after cytoduction PMID:19751518; overexpression, classical genetics, ~1.6-fold decrease in mtDNA abundance PMID:35234609; 2 more
- MMF1 (isoleucine biosynthesis protein MMF1): null, classical genetics, mitochondrial genome is lost unless constant selection is maintained PMID:11442631; null, classical genetics, mitochondrial genome is lost unless constant selection is maintained PMID:11003673
- MRE11 (MRX complex nuclease subunit): null, classical genetics, large increase in mitochondrial DNA copy number relative to wt PMID:33978554
- MRP49 (mitochondrial 54S ribosomal protein mL61 MRP49): null, large-scale survey, increased frequency of spontaneous mitochondrial genome loss PMID:19300474
- MRPL37 (mitochondrial 54S ribosomal protein mL54 MRPL37): null, classical genetics, nucleoids are absent in at least 95% of cells after cytoduction PMID:19751518
- MRX6 (Mrx6p): null, classical genetics, marked ~2.5 fold increase in mitochondrial DNA copy number but no change in cell size PMID:31532710; null, classical genetics, marked ~1.5-fold increase in mitochondrial DNA copy number from 21 to 32 copies, but no change in ce PMID:31532710; null, homozygous diploid, 1.3-fold fold increase in mitochondrial DNA copy number normalized to mitochondrial network length;  PMID:31532710; 2 more
- MSS116 (ATP-dependent RNA helicase): null, large-scale survey, decreased frequency of spontaneous mitochondrial genome loss PMID:19300474
- MST1 (threonine--tRNA ligase MST1): null, large-scale survey, decreased frequency of spontaneous mitochondrial genome loss PMID:19300474
- MTF1 (RNA polymerase specificity factor): null, large-scale survey, increased frequency of spontaneous mitochondrial genome loss PMID:19300474; null, classical genetics, nucleoids are absent in at least 95% of cells after cytoduction PMID:19751518
- MTG2 (putative GTPase MTG2): null, classical genetics, nucleoids are absent in at least 95% of cells after cytoduction PMID:19751518
- MUB1 (MYND-type zinc finger protein MUB1): null, classical genetics, increase in mitochondrial DNA copy number with cell size within 10% of that for wt cells PMID:31532710
- MYO3 (myosin 3): null, large-scale survey, increased frequency of spontaneous mitochondrial genome loss PMID:19300474
- MZM1 (Mzm1p): null, large-scale survey, increased frequency of spontaneous mitochondrial genome loss PMID:19300474
- NGL1 (RNA exonuclease): null, large-scale survey, increased frequency of spontaneous mitochondrial genome loss PMID:19300474
- NIF3 (Nif3p): null, large-scale survey, increased frequency of spontaneous mitochondrial genome loss PMID:19300474
- NRD1 (Nrd1 complex RNA-binding subunit): conditional, classical genetics, semi-permissive temperature (28°C), 5-fold overabundance of mitochondrial DNA, visible as extra nucleoids in DAPI-stained cells PMID:22431520
- OMS1 (putative RNA methyltransferase): null, large-scale survey, increased frequency of spontaneous mitochondrial genome loss PMID:19300474
- PAM17 (Pam17p): null, large-scale survey, decreased frequency of spontaneous mitochondrial genome loss PMID:19300474
- PET100 (Pet100p): null, classical genetics, nucleoids are absent in at least 95% of cells after cytoduction PMID:19751518
- PHB1 (prohibitin subunit PHB1): null, large-scale survey, decreased frequency of spontaneous mitochondrial genome loss PMID:19300474
- PHB2 (prohibitin subunit PHB2): null, large-scale survey, decreased frequency of spontaneous mitochondrial genome loss PMID:19300474
- PIF1 (DNA helicase PIF1): null, classical genetics PMID:17721079; null, classical genetics, nucleoids are absent in at least 95% of cells after cytoduction PMID:19751518; reduction of function, classical genetics, slight increase in mtDNA copy number relative to wt or cells expressing pif1-T464A; assayed by qPCR PMID:38752483
- PIM1 (ATP-dependent Lon protease PIM1): overexpression, classical genetics, reduction in mitochondrial DNA copy number PMID:31532710; repressible, classical genetics, 1.8-fold increase in mitochondrial DNA levels PMID:31532710
- POA1 (ADP-ribose 1''-phosphate phosphatase): null, large-scale survey, decreased frequency of spontaneous mitochondrial genome loss PMID:19300474
- QRI7 (putative N(6)-L-threonylcarbamoyladenine synthase): null, large-scale survey, increased frequency of spontaneous mitochondrial genome loss PMID:19300474
- RAD52 (recombinase RAD52): null, large-scale survey, decreased frequency of spontaneous mitochondrial genome loss PMID:19300474
- RAD53 (serine/threonine/tyrosine protein kinase RAD53): reduction of function, classical genetics, glycerol medium, mitochondrial genome copy number is elevated two-fold relative to wild type PMID:17721079
- RCF1 (respiratory supercomplex assembly factor RCF1): null, large-scale survey, decreased frequency of spontaneous mitochondrial genome loss PMID:19300474
- RCF2 (Rcf2p): null, large-scale survey, decreased frequency of spontaneous mitochondrial genome loss PMID:19300474
- RDL2 (thiosulfate sulfurtransferase RDL2): null, large-scale survey, increased frequency of spontaneous mitochondrial genome loss PMID:19300474
- REX2 (Rex2p): null, large-scale survey, increased frequency of spontaneous mitochondrial genome loss PMID:19300474
- RFX1 (Rfx1p): null, classical genetics PMID:17721079; null, classical genetics, increase in mitochondrial DNA copy number with cell size within 10% of that for wt cells PMID:31532710
- RNR1 (ribonucleotide-diphosphate reductase subunit RNR1): reduction of function, classical genetics PMID:17721079
- RPO41 (DNA-directed RNA polymerase): repressible, classical genetics, reduction in mitochondrial DNA copy number in the absence of estradiol using an estradiol-inducible  PMID:41533588
- RRG1 (Rrg1p): null, classical genetics, nucleoids are altered in appearance after cytoduction PMID:19751518
- RRG8 (Rrg8p): null, classical genetics, nucleoids are altered in appearance after cytoduction PMID:19751518
- RRG9 (mitochondrial ribosome assembly protein RRG9): null, classical genetics, nucleoids are altered in appearance after cytoduction PMID:19751518
- RSM24 (mitochondrial 37S ribosomal protein mS35 RSM24): null, classical genetics, nucleoids are absent in at least 95% of cells after cytoduction PMID:19751518
- RVS167 (amphiphysin): null, large-scale survey, increased frequency of spontaneous mitochondrial genome loss PMID:19300474
- SAC6 (fimbrin): null, large-scale survey, decreased frequency of spontaneous mitochondrial genome loss PMID:19300474
- SEC22 (SNAP receptor SEC22): null, large-scale survey, increased frequency of spontaneous mitochondrial genome loss PMID:19300474
- SLA1 (cytoskeletal protein-binding protein SLA1): null, large-scale survey, decreased frequency of spontaneous mitochondrial genome loss PMID:19300474
- SLM5 (asparagine--tRNA ligase SLM5): null, classical genetics, nucleoids are absent in at least 95% of cells after cytoduction PMID:19751518
- SML1 (ribonucleotide reductase inhibiting protein SML1): null, classical genetics, mitochondrial genome copy number is elevated two-fold relative to wild type PMID:17721079
- SSC1 (Hsp70 family ATPase SSC1): conditional, classical genetics, glycerol medium | permissive temperature, significant loss of mtDNA PMID:22544056
- SYM1 (ethanol metabolism protein): reduction of function, classical genetics PMID:16582910
- TOM6 (Tom6p): null, large-scale survey, decreased frequency of spontaneous mitochondrial genome loss PMID:19300474
- TOM70 (protein channel TOM70): null, classical genetics, ~1.7-fold decrease in mtDNA abundance; mtDNA is also lost faster in the aging null mutant relative t PMID:35234609; overexpression, classical genetics, ~2.5-fold increase in mtDNA abundance PMID:35234609
- TOM71 (protein channel TOM71): null, large-scale survey, increased frequency of spontaneous mitochondrial genome loss PMID:19300474
- TPM1 (tropomyosin TPM1): null, large-scale survey, increased frequency of spontaneous mitochondrial genome loss PMID:19300474
- TWF1 (twinfilin TWF1): null, large-scale survey, increased frequency of spontaneous mitochondrial genome loss PMID:19300474
- UBX4 (Ubx4p): null, large-scale survey, increased frequency of spontaneous mitochondrial genome loss PMID:19300474
- UPS2 (Ups2p): null, large-scale survey, increased frequency of spontaneous mitochondrial genome loss PMID:19300474
- VID22 (Vid22p): null, classical genetics, increased instability of the mitochondrial genome relative to wt based on inferred mtDNA copy number PMID:34871443
- WHI2 (Whi2p): null, classical genetics, loss of mitochondrial DNA during the diauxic shift and beyond (24-48 hrs) PMID:19208759
- XPT1 (xanthine phosphoribosyltransferase): null, large-scale survey, increased frequency of spontaneous mitochondrial genome loss PMID:19300474
- YDC1 (alkaline dihydroceramidase): null, large-scale survey, decreased frequency of spontaneous mitochondrial genome loss PMID:19300474
- YFH7 (Yfh7p): null, large-scale survey, decreased frequency of spontaneous mitochondrial genome loss PMID:19300474
- YLH47 (Ylh47p): null, large-scale survey, decreased frequency of spontaneous mitochondrial genome loss PMID:19300474
- YME2 (Yme2p): conditional, classical genetics, significant reduction in the average number of mitochondrial nucleoids per cell PMID:16850347; unspecified, classical genetics, increase in the average number of mitochondrial nucleoids per cell and the relative concentration of PMID:16850347
- YSA1 (ADP-ribose diphosphatase): null, large-scale survey, increased frequency of spontaneous mitochondrial genome loss PMID:19300474

Further genes annotated to more specific terms (4):
- MHR1 (mitochondrial 54S ribosomal protein mL67 MHR1)
- NDE1 (NADH-ubiquinone reductase (H(+)-translocating) NDE1)
- NDI1 (NADH-ubiquinone reductase (H(+)-translocating) NDI1)
- NTG1 (bifunctional N-glycosylase/AP lyase NTG1)
